macroglossia
Homo sapiens, Harmonizome dataset HPO Gene-Disease Associations

Increased length and width of the tongue. (Human Phenotype Ontology, HP_0000158)

Link: http://compbio.charite.de/hpoweb/showterm?id=HP:0000158
Set type: phenotype
Association: gene-phenotype associations by mapping disease genes to disease phenotypes
Measurement: association by data aggregation

Genes (40):
AGA, ARSB, ATRX, CDKL5, CDKN1C, CUL4B, DNMT3B, EHMT1, FKRP, FTO, FUCA1, GAA, GATA1, GNPTAB, GPC3, H19, HEXB, HRAS, IDS, INPP5E, KCNQ1OT1, LARGE1, MAN2B1, MECP2, NSD1,
PAX8, PEX1, POMT1, POMT2, POU1F1, PSMB8, ROR2, SETBP1, SLC5A5, SNIP1, THRA, TRAF3IP2, TSHB, UBE3A, WNT5A
